abnormality of the tracheobronchial system
Homo sapiens, Harmonizome dataset HPO Gene-Disease Associations

Link: http://compbio.charite.de/hpoweb/showterm?id=HP:0005607
Set type: phenotype
Association: gene-phenotype associations by mapping disease genes to disease phenotypes
Measurement: association by data aggregation

Genes (182):
PRKN, USB1, HYDIN, RAB3GAP2, FANCF, SCNN1A, FANCI, HDAC4, CLIP2, DNMT3B, DRC1, POLR1C, CCDC40, GRIP1, FGFR2, POR, SCNN1G, DNAH11, FBN2, SLC26A2, TBL2, NOP10, FLNB, KIF7, COL2A1,
RASSF1, NFKB2, WNT3, DKC1, NHP2, FOXF1, RMRP, DNAL1, BRAF, CD8A, ERCC4, TAP2, FANCC, BRCA2, RAD51C, CHD7, ODAD2, FANCE, SOX3, HYLS1, SPAG1, EBP, DLEC1, MYCN, TERT,
DNAI2, BRIP1, FBN1, BLM, TCF3, BMPER, IRF1, FERMT1, SLC67A1, PRKCD, DHCR7, NCF2, ITGA8, PRRX1, FGFR1, SLX4, FANCG, DRC2, LTBP4, ATM, SFTPA2, IGHM, DNAAF1, TNFRSF13B, TERC,
CYBA, NCF4, KIF22, ODAD1, ZMYND10, RAI1, PALB2, TINF2, PPP2R1B, EGFR, OTX2, ICOS, ELN, SOX2, CD19, KRAS, IL21R, RTEL1, CFAP298, TCOF1, PAX3, MAP3K8, RIN2, BLNK, GTF2I,
FANCA, DNAI1, LBR, RPGR, NOTCH3, IGLL1, C1R, RET, PIK3CD, HESX1, LRBA, POLR1D, SEMA3E, PCNT, CR2, FANCD2, FREM2, FGF20, PIK3R1, SLC26A4, DNAAF11, HOXD13, FRAS1, GLI3, DNAAF3,
CFTR, COL7A1, CCNO, MGP, LRRC8A, LAMA3, FANCM, PDGFRB, GTF2IRD1, LIMK1, IDUA, KCNJ10, RSPH1, DDR2, BAZ1B, DICER1, CYBB, NBN, ERBB2, IL2RG, GNPTAB, CCDC39, FLNA, TNFSF12, FANCL,
RSPH4A, FOXI1, CD79A, IDS, CD79B, ADAMTSL2, PIK3CA, FANCB, PGM3, NCF1, TAPBP, ORC4, MS4A1, PROKR2, TNFRSF13C, SCNN1B, SOX9, AMER1, WRAP53, RSPH9, EHMT1, SMAD4, ZIC3, RFC2, CD81,
HRAS, MMP1, WNT7A, TAP1, CTC1, DNAAF19, DNAAF4
